Gene list: methylation
Species: Homo sapiens
Database: Harmonizome dataset Phosphosite Textmining Biological Term Annotations
Description: The process in which a methyl group is covalently attached to a molecule. (Gene Ontology, GO_0032259)
Set type: biological term
Association: protein-biological term associations by occurrence of biological term in abstracts of publications describing phosphosite on protein
Measurement: association by text-mining

Genes (84):
ABL1, AKT1, AR, ARHGDIA, ARMC10, ATM, BAD, BCL2, CARM1, CBX1, CBX5, CCND1, CEBPB, CENPA, CREB1, CTNNA1, CTNND1, CTTN, DNMT1, E2F1, ESPL1, EZH2, FEN1, FMR1, FOXO1,
G3BP1, H1-4, H2AC4, H2AX, H2BC1, H2BC15, H3-3A, H3-3B, H3C1, H3C14, HMGA1, HMGA2, IRS1, IRS2, KAT5, KMT2A, MACROH2A1, MAP2K4, MAPK1, MAPK3, MBD4, MBP, MECP2, MEN1, MYC,
NCOA3, NFKB1, NR0B2, NRIP1, NSD2, NSUN2, PDGFRB, PGR, PHF8, POLR2A, PPP2CA, PRMT3, PTEN, PTK2, RBM8A, RELA, SETDB1, SETMAR, SMYD2, SMYD3, SNCA, SP1, SRC, STAT6, SYN1,
SYN2, TAL1, TERF2, TP53, TP53BP1, TRIM28, UHRF1, WDR77, YY1
